# recombinational repair

Organism: Drosophila melanogaster
Source: Gene Ontology annotations
Aspect: biological process
Evidence codes: ISS sequence or structural similarity

A DNA repair process that involves the exchange, reciprocal or nonreciprocal, of genetic material between the broken DNA molecule and a homologous DNA region.

Genes annotated directly (1):
- Fancm (Fanconi anemia group M helicase): involved in, ISS

Further genes annotated to more specific terms (69):
Nse4, WRNexo, Sptz, mei-9, SMC6, Blm, CG42299, mre11, hdm, PolD3, CG14803, Rad51D, Mcm3, nbs, Tip60, Nipped-B, spn-B, Cdc45, Mcm7, Xrcc2, CG42300, cerv, Pif1, mus201, Psf2,
RPA2, CG8679, RecQ4, Sld5, mus81, spn-D, mei-41, CG44085, Sem1, Gen, Mcm5, mei-218, mei-W68, Caf1-180, dpa, Mcm2, RecQ5, qjt, CG42391, Exd2, Top3alpha, Rev1, vtd, CtIP, RPA1,
Hus1-like, mus301, okr, PolZ1, RPA3, spn-A, CG5181, CG7457, Pp4-19C, Marcal1, Nse1, CG11597, Mcm6, Brca2, SMC5, MAGE, Nbr, CG9062, slx1

Identifier: GO:0000725
Parent terms: is a DNA repair; is a DNA recombination
Child terms with annotated genes: double-strand break repair via homologous recombination (70); mitochondrial double-strand break repair via homologous recombination (1)
